# Blood expression cluster 31: T-cells - T-cell receptor

Organism: Homo sapiens
Source: Human Protein Atlas

Genes (91):
ADTRP AFAP1 ALS2CL ARHGAP21 ATP6V0E2 BAG3 BCL2L14 BICDL1 CCNG1 CD28 CFAP95 CIART CNOT7 CPA5 DNAJB1 FAAH2 FBLN7 HPCAL4 ICOS IGBP1 MAL MAST4 MFHAS1 MTFP1 NET1
NOS3 PKIA PNMA1 POLR1D RCAN3 RGCC RPL7 SARDH SLC16A10 SLC5A5 ST6GALNAC1 STXBP1 TMEM14A TRAC TRAJ10 TRAJ13 TRAJ17 TRAJ18 TRAJ21 TRAJ22 TRAJ23 TRAJ28 TRAJ29 TRAJ36 TRAJ40
TRAJ48 TRAJ56 TRAJ57 TRAV12-3 TRAV16 TRAV2 TRAV20 TRAV23DV6 TRAV26-1 TRAV26-2 TRAV29DV5 TRAV4 TRAV41 TRAV8-1 TRAV8-3 TRAV9-2 TRBC1 TRBJ1-1 TRBJ1-2 TRBJ2-1 TRBJ2-2 TRBJ2-5 TRBJ2-7 TRBV10-3 TRBV12-3
TRBV12-5 TRBV15 TRBV19 TRBV25-1 TRBV29-1 TRBV3-1 TRBV5-7 TRBV6-1 TRBV6-6 TRBV7-1 TRBV7-3 TRBV9 TSHZ2 UBE3D UQCRB ZNF101
